# ABC-type peptide transporter activity

Organism: Xenopus tropicalis
Source: Gene Ontology annotations
Aspect: molecular function
Evidence codes: IEA electronic annotation

Catalysis of the reaction: ATP + H2O + peptide(in) = ADP + phosphate + peptide(out). Peptides exported include alpha-hemolysin, cyclolysin, colicin V and siderophores from Gram-negative bacteria, and bacteriocin, subtilin, competence factor and pediocin from Gram-positive bacteria.

Genes annotated directly (3):
- tap2 (transporter 2, ATP-binding cassette, sub-family B (MDR/TAP)): enables, IEA
- abcb9 (ATP binding cassette subfamily B member 9): enables, IEA
- LOC116406716 (transporter 2, ATP binding cassette subfamily B member): enables, IEA

Identifier: GO:0015440
Synonyms: peptide ABC transporter
Parent terms: is a ABC-type transporter activity; is a peptide transmembrane transporter activity
